Organism: Homo sapiens
Source: GenCC gene-disease validity submissions

Genes (1):
- JAM2 (junctional adhesion molecule 2): strong (autosomal recessive, Ambry Genetics); strong (autosomal recessive, Labcorp Genetics (formerly Invitae)) PMID:31851307 PMID:32142645; strong (autosomal recessive, PanelApp Australia) PMID:31851307

Disease: basal ganglia calcification, idiopathic, 8, autosomal recessive
Identifier: MONDO:0032938
